# Humancyc 2016

Organism: Homo sapiens
Source: Enrichr library Enrichr Libraries Most Popular Genes
Set type: genes that appear most often in gene set libraries or data types
Resource: http://amp.pharm.mssm.edu/Enrichr

Genes (114):
ACAT1 ACAT2 ACSBG1 ACSBG2 ACSL1 ACSL3 ACSL4 ACSL5 ACSL6 ADH1B AFMID AK5 ALDH2 ALDH3A2 ALDOA ALDOB ALDOC B3GALT6 B3GAT1 B3GAT2 B3GAT3 B4GALT7 BCKDHA BCKDHB CMPK1
CMPK2 CYP2A6 CYP2S1 CYP2U1 CYP4X1 CYP51A1 DBT DHCR24 DHCR7 DHTKD1 DLD DTYMK EBP FDFT1 GCK GMPS GPI GUK1 HAAO HMGCS2 HSD17B7 IDO1 IDO2 IMPDH1 IMPDH2
INPP5A INPP5B INPP5D INPP5J INPP5K INPPL1 IPMK ITPKA ITPKB ITPKC KMO KYNU LBR LSS MAOA MAOB MSMO1 NME1 NME2 NME2P1 NME3 NME4 NME5 NME6 NME7
NSDHL OCRL PGM1 PGM2 PLCB1 PLCB2 PLCB3 PLCB4 PLCD1 PLCD3 PLCD4 PLCE1 PLCG1 PLCG2 PLCH1 PLCH2 PLCZ1 PNP POR PTEN RRM1 RRM2 RRM2B SC5D SHMT1
SHMT2 SLC27A2 SQLE SULT1A1 SULT1A2 SYNJ1 SYNJ2 TDO2 TM7SF2 TPI1 TYMS UGT2B11 XYLT1 XYLT2
